# ZBED4 (zinc finger BED-type containing 4)

Organism: Homo sapiens
Source: ChEA3 tissue library, adipose
Content: genes co-expressed with the factor in samples of this tissue

Co-expressed genes (300):
GTF3C1, DHX37, URB1, TASOR2, POLR3D, TXLNA, PDCD11, RBM12, GCN1, POLR1A, DDX31, TMPPE, OTULIN, EMC1, CDK6, DHX8, CBX6, GTF3C4, POLR3A, UCK2, URB2, RNF216, NEK6, GNB1L, USP22,
LIG3, XPO5, NACC1, PTPN1, HEATR1, PANX1, LRRC59, TATDN2P2, NCS1, DDX21, AP3D1, AARS2, EVC, PRKCE, BORCS5, UTP20, PPAT, PRKCA, AEN, CTDP1, GLIS3, IPO4, GPSM1, FAF2, VARS1,
AFAP1, FKRP, TTI1, CAPRIN1, ZNF668, CANT1, ARHGEF18, ZNF697, TNFRSF10B, ZNF749, CBARP, ZNF526, NF2, HOMER1, AREL1, ZNF8-ERVK3-1, SLC7A1, TMEM185B, RPL4P6, RTL6, TRAF4, RP11-438J1.1, SEPTIN9, KDM5B, ST3GAL1,
RLIM, LRRC41, ZNF516, IGF2BP2, SPTY2D1, IPO7, ZNF35, RP11-598P20.3, ZC3HAV1L, SFXN1, HYCC1, GBF1, PRELID3A, NOL6, TIGD5, PRKDC, PHTF1, IL1RAP, SEC61A1, SEC14L2, PVR, PLXNA1, KDM1A, PCDHGA11, POLR1B,
HHIPL1, MTOR, EIF4G1, DNAJC16, HMGXB3, TP53RK, YEATS2, DNAAF5, USP46, TRIO, CHPF2, TSR1, MAP1A, AMER1, TENM3, RRP1B, TCP11L1, TWNK, MSH6, SBF1, AL109923.1, FLNC, GATAD2A, ACTL10, ARSJ,
MINAR1, HIF1A, NAB2, TLCD3A, ADAM17, ZFP69B, NSFP1, CCDC138, NCDN, PDLIM4, MTAP, NIBAN2, ELK1, G3BP1, POLR3B, PPRC1, PDE12, GOLGA3, GNL3L, COPG1, SPINDOC, RAI14, CKAP4, COA7, FAM151B,
MYBBP1A, MAPK6, PCDHGB4, SAMD15, PIP5K1A, HEATR6, TTLL12, KDM4B, ATRN, ITGA5, XYLT1, USP32, CLEC16A, SF3B3, HDLBP, KLHL11, SLC38A9, LARS2, ENTPD7, NAA15, TCF20, ZNF324B, GZF1, TARS1, DCAF13,
SACK1G, CHSY1, SHMT2, RIN1, GEMIN5, ZNF81, ZNF484, CTPS1, TNFRSF12A, AP4E1, CAD, KCTD5, LMNB2, MTHFD2, CEP72, SGMS2, POGK, KLHL18, ARSB, POP1, SPECC1L, KLF16, SEC24A, PPAN, RPTOR,
RAB11FIP5, SMCR8, GALNT2, SERPINH1, PCDHGB5, SSR3, TRIM37, NANP, UGDH, ZSCAN23, ADAMTS12, ALDH18A1, CLIP2, KIRREL1, SESN2, ATAD3A, RNF40, ELOVL4, TEX10, GTPBP4, SFXN5, TRAPPC10, IARS1, USP35, HK1,
LPIN2, MFAP3, ZDHHC5, WDR4, MAK16, P3H1, MRPS30, RRBP1, IGF2BP3, TPBG, DPY19L1, AFF4, RUVBL1, RCC2, ABL1, ABCF2, FJX1, TRIM32, PPP1R10, PHRF1, FOXK2, SLC39A14, B3GALNT2, FANCB, CCDC78,
BCAR1, NIP7, XXYLT1, SLFNL1, ZNF286A, TM9SF1, NUP35, ATP2A2, ASB6, FARP2, ZNF215, UBFD1, SIPA1L3, ZNF805, CALR, ABCC1, POLH, EPRS1, RPS11P5, SPRN, FAM216A, AMOTL1, DHX34, TRAF7, NCR3LG1,
ZKSCAN5, SLC4A7, JPT1, UTP25, CDCA4, BACH1, SMIM13, SLC35F2, NOLC1, DNMT1, SH3PXD2B, ZNF497, SH3BP4, SEC24D, FBXW8, NUP188, PRMT6, PLEC, CAPN15, YARS1, NAT10, DNAAF2, RRP1, CARM1, TMEM217
